# inherited metabolic disorder

Organism: Xenopus tropicalis
Source: Alliance of Genome Resources disease annotations
Further genes annotated only to more specific terms: 2186
Evidence codes: IEA electronic annotation

A disease of metabolism that is characterized by enzyme deficiency or accumulation of enzymes or toxins which interfere with normal function due to inherited enzyme abnormality.

Associated genes (74):
- acp2 (acid phosphatase 2, lysosomal): implicated via orthology, IEA based on ACP2 (Hsa)
- adipoq (adiponectin, C1Q and collagen domain containing): implicated via orthology, IEA based on ADIPOQ (Hsa)
- alb (albumin): implicated via orthology, IEA based on AFP (Hsa)
- apoa1 (apolipoprotein A-I): marker via orthology, IEA based on APOA1 (Hsa)
- bche (butyrylcholinesterase): implicated via orthology, IEA based on BCHE (Hsa)
- ca5a (carbonic anhydrase 5A): implicated via orthology, IEA based on CA5A (Hsa)
- calr (calreticulin): implicated via orthology, IEA based on CALR (Hsa)
- ces2.7 (carboxylesterase 2 gene 7): implicated via orthology, IEA based on CES1 (Hsa)
- cst8 (cystatin-C): implicated via orthology, IEA based on CST3 (Hsa)
- cyp2a6.10 (cytochrome P450 family 2 subfamily A member 6 gene 10): implicated via orthology, IEA based on CYP2B6 (Hsa)
- cyp2a6.2 (cytochrome P450 family 2 subfamily a member 6 gene 2): implicated via orthology, IEA based on CYP2B6 (Hsa)
- cyp2a6.4 (cytochrome P450 family 2 subfamily A member 6 gene 4): implicated via orthology, IEA based on CYP2B6 (Hsa)
- cyp2a6.5 (cytochrome P450 family 2 subfamily A member 6 gene 5): implicated via orthology, IEA based on CYP2B6 (Hsa)
- cyp2a6.6 (cytochrome P450 family 2 subfamily A member 6 gene 6): implicated via orthology, IEA based on CYP2B6 (Hsa)
- cyp2a6.7 (cytochrome P450 family 2 subfamily A member 6 gene 7): implicated via orthology, IEA based on CYP2B6 (Hsa)
- cyp2a6.8 (cytochrome P450 family 2 subfamily A member 6 gene 8): implicated via orthology, IEA based on CYP2B6 (Hsa)
- cyp2a6.9 (cytochrome P450 family 2 subfamily A member 6 gene 9): implicated via orthology, IEA based on CYP2B6 (Hsa)
- ddc (dopa decarboxylase): implicated via orthology, IEA based on DDC (Hsa)
- epx (eosinophil peroxidase): implicated via orthology, IEA based on MPO (Hsa)
- f10 (coagulation factor 10): marker via orthology, IEA based on F10 (Hsa)
- f2 (coagulation factor II, thrombin): marker via orthology, IEA based on F2 (Hsa)
- fdft1 (farnesyl-diphosphate farnesyltransferase 1): implicated via orthology, IEA based on FDFT1 (Hsa)
- fga (fibrinogen alpha chain): implicated via orthology, IEA based on FGA (Hsa)
- fmo3 (flavin containing dimethylaniline monoxygenase 3): implicated via orthology, IEA based on FMO3 (Hsa)
- fut3 (fucosyltransferase 3 (Lewis blood group)): implicated via orthology, IEA based on FUT6 (Hsa)
- fut6 (fucosyltransferase 6): implicated via orthology, IEA based on FUT6 (Hsa)
- fut6.2 (fucosyltransferase 6 gene 2): implicated via orthology, IEA based on FUT6 (Hsa)
- gphn (gephyrin): implicated via orthology, IEA based on GPHN (Hsa)
- gsn (gelsolin): implicated via orthology, IEA based on GSN (Hsa)
- hadh (hydroxyacyl-CoA dehydrogenase): implicated via orthology, IEA based on HADH (Hsa)
- hagh (hydroxyacylglutathione hydrolase): implicated via orthology, IEA based on HAGH (Hsa)
- hsd11b2 (hydroxysteroid (11-beta) dehydrogenase 2): implicated via orthology, IEA based on HSD11B2 (Hsa)
- itpa (inosine triphosphatase): implicated via orthology, IEA based on ITPA (Hsa)
- kcnj16 (potassium inwardly rectifying channel subfamily J member 16): implicated via orthology, IEA based on KCNJ16 (Hsa)
- ldhb (lactate dehydrogenase B): implicated via orthology, IEA based on LDHB (Hsa)
- ldhd (lactate dehydrogenase D): implicated via orthology, IEA based on LDHD (Hsa)
- lepr (leptin receptor): implicated via orthology, IEA based on LEPR (Hsa)
- lig1 (ligase I, DNA, ATP-dependent): implicated via orthology, IEA based on LIG1 (Hsa)
- LOC100485189 (trypsin): implicated via orthology, IEA based on KLK1 (Hsa)
- LOC100485347 (trypsin): implicated via orthology, IEA based on KLK1 (Hsa)
- LOC100487533 (trypsin): implicated via orthology, IEA based on KLK1 (Hsa)
- LOC100494106 (cytochrome P450 2D20): implicated via orthology, IEA based on CYP2D6 (Hsa)
- LOC100494295 (cholinesterase): implicated via orthology, IEA based on BCHE (Hsa)
- LOC100495359 (cytochrome P450 2D15): implicated via orthology, IEA based on CYP2D6 (Hsa)
- LOC100495518 (cytochrome P450 2D17): implicated via orthology, IEA based on CYP2D6 (Hsa)
- LOC100498318 (cystatin-like): implicated via orthology, IEA based on CST3 (Hsa)
- LOC101731511 (cytochrome P450 2D6): implicated via orthology, IEA based on CYP2D6 (Hsa)
- LOC116410450 (cytochrome P450 2D20-like): implicated via orthology, IEA based on CYP2D6 (Hsa)
- ltc4s (leukotriene C4 synthase, gene 1): implicated via orthology, IEA based on LTC4S (Hsa)
- ltc4s.2 (leukotriene C4 synthase, gene 2): implicated via orthology, IEA based on LTC4S (Hsa)
- lyset (lysosomal enzyme trafficking factor): implicated via orthology, IEA based on LYSET (Hsa)
- lyz (lysozyme): implicated via orthology, IEA based on LYZ (Hsa)
- mc2r (melanocortin 2 receptor): implicated via orthology, IEA based on MC2R (Hsa)
- mlycd (malonyl-CoA decarboxylase): implicated via orthology, IEA based on MLYCD (Hsa)
- mmab (metabolism of cobalamin associated B): implicated via orthology, IEA based on MMAB (Hsa)
- mpo (myeloperoxidase): implicated via orthology, IEA based on MPO (Hsa)
- ndufs1 (NADH:ubiquinone oxidoreductase core subunit S1): implicated via orthology, IEA based on NDUFS1 (Hsa)
- ndufs2 (NADH:ubiquinone oxidoreductase core subunit S2): implicated via orthology, IEA based on NDUFS2 (Hsa)
- nr3c1 (nuclear receptor subfamily 3 group C member 1): implicated via orthology, IEA based on NR3C1 (Hsa)
- shpk (sedoheptulokinase): implicated via orthology, IEA based on SHPK (Hsa)
- slc13a3 (solute carrier family 13 (sodium-dependent dicarboxylate transporter), member 3): implicated via orthology, IEA based on SLC13A3 (Hsa)
- slc16a1 (solute carrier family 16 member 1): implicated via orthology, IEA based on SLC16A1 (Hsa)
- slc22a4 (solute carrier family 22 (organic cation/zwitterion transporter), member 4): implicated via orthology, IEA based on SLC22A5 (Hsa)
- slc22a5 (solute carrier family 22 member 5): implicated via orthology, IEA based on SLC22A5 (Hsa)
- slc25a19 (solute carrier family 25 (mitochondrial thiamine pyrophosphate carrier), member 19): implicated via orthology, IEA based on SLC25A19 (Hsa)
- slc28a1 (solute carrier family 28 member 1): implicated via orthology, IEA based on SLC28A1 (Hsa)
- spaca5 (sperm acrosome associated 5): implicated via orthology, IEA based on LYZ (Hsa)
- sqor (sulfide quinone oxidoreductase): implicated via orthology, IEA based on SQOR (Hsa)
- suox (sulfite oxidase): implicated via orthology, IEA based on SUOX (Hsa)
- tpk1 (thiamin pyrophosphokinase 1): implicated via orthology, IEA based on TPK1 (Hsa)
- ttr (transthyretin): implicated via orthology, IEA based on TTR (Hsa)
- XB5769266 (uncharacterized XB5769266): implicated via orthology, IEA based on CYP2D6 (Hsa)
- XB5857568 (provisional ortholog of apolipoprotein A1): marker via orthology, IEA based on APOA1 (Hsa)
- XB990108 (cystatin-like): implicated via orthology, IEA based on CST3 (Hsa)

Identifier: DOID:655
Synonyms: Inborn Errors of Metabolism; inborn metabolism disorder; Inborn Metabolism Error; metabolic hereditary disorder; metabolism, inborn errors
Parent terms: is a disease of metabolism; is a genetic disease
Child terms with annotated genes: aceruloplasminemia (1); vitamin metabolic disorder (24); pyrimidine metabolic disorder (3); congenital nonspherocytic hemolytic anemia 4 (1); congenital nonspherocytic hemolytic anemia 5 (1); congenital secretory chloride diarrhea 1 (2); familial hypocalciuric hypercalcemia (2); congenital secretory sodium diarrhea 3 (1); infantile hypercalcemia 1 (1); hyposulfatemia with skeletal dysplasia (1); poor metabolism of thiopurines (2); trimethylaminuria (1); warfarin resistance (11); warfarin sensitivity (2); immunoglobulin light chain amyloidosis (4); aromatase excess syndrome (1); dopamine beta-hydroxylase deficiency (4); type 1 diabetes mellitus 2 (4); hyperphosphatemic familial tumoral calcinosis (5); sepiapterin reductase deficiency (1); congenital leptin deficiency (1); isolated elevated serum creatine phosphokinase levels (3); isolated hyperchlorhidrosis (1); overhydrated hereditary stomatocytosis (1); Gordon Holmes syndrome (3); Greenberg dysplasia (2); familial erythrocytosis 8 (1); enterokinase deficiency (1); immunodeficiency 43 (1); porphyria (44); plasma protein metabolism disease (18); bilirubin metabolic disorder (59); carbohydrate metabolic disorder (1293); lipid metabolism disorder (594); lysosomal storage disease (431); progeria (18); renal tubular transport disease (84); purine-pyrimidine metabolic disorder (36); mitochondrial metabolism disease (279); metal metabolism disorder (92); N Acetyltransferase Deficiency (1); Familial Amyloidosis (18); Hereditary Hyperbilirubinemia (6); Metabolic Brain Diseases, Inborn (236); Amino Acid Transport Disorders, Inborn (3); peroxisomal disease (49); cerebral amyloid angiopathy (11); amino acid metabolic disorder (242)
